Organism: Mus musculus
Source: Enrichr library ENCODE TF ChIP-seq 2015 (part 2 of 2)
Set type: target genes near binding peaks of a transcription factor in ChIP experiments
Resource: http://genome.ucsc.edu/ENCODE/downloads.html

Genes, continued:
Mir1224, Mir124a-3, Mir1893, Mir25, Mir2861, Mir3082, Mir322, Mir330, Mir3960, Mir484, Mir503hg, Mir5107, Mir5122, Mir5126, Mir5131, Mir5132, Mir5133, Mir5135, Mir694, Mir707, Mir713, Mir760, Mir762, Mir98, Mirlet7i,
Mis18bp1, Miso1, Mitf, Mki67, Mkks, Mknk1, Mlec, Mlf2, Mlh1, Mlh3, Mllt1, Mllt11, Mllt6, Mlst8, Mlx, Mlxip, Atr, Mmachc, Mmgt1, Mmgt2, Mmp11, Mme, Mmp17, Mmp28, Mnmip1,
Mns1, Mnx1, Mob2, Mob3a, Mob3c, Mocs2, Mgat1, Mogs, Mon1a, Mon1b, Morc4, Mospd1, Mov10, Mphosph10, Mphosph8, Mplkip, Mpp7, Mprip, Mpv17, Mpv17l2, Mpz, Mpzl3, Mrc2, Mrfap1, Mrm3,
Mroh8, Mrpl12, Mrpl16, Mrpl2, Mrpl21, Mrpl27, Mrpl34, Mrpl35, Mrpl37, Mrpl4, Mrpl43, Mrpl46, Mrpl49, Mrpl50, Mrpl52, Mrpl55, Mrpl58, Mrpl9, Mrps11, Mrps12, Mrps14, Mrps17, Mrps18a, Mrps2, Mrps22,
Mrps23, Mrps24, Mrps26, Mrps27, Mrps30, Mrps35, Mrps6, Mrps9, Mrtfb, Mms19, Msantd2, Msh2, Msh3, Msh5, Msh6, Msn, Msrb2, Mst1r, Mta2, Mtch1, Mtcp1, Mtdh, Mterf3, Mterf4, Mthfd1,
Mthfr, Mtln, Mtmr1, Mtmr12, Mtmr14, Mtmr6, Mtmr9, Mto1, Mtr, Mtrex, Mtrf1l, Mtrr, Mtx1, Mtx2, Mul1, Mutyh, Mxd1, Mxi1, Mxra7, Mybl1, Mybl2, Mycbp, Mycbp2, Myh9, Myl6,
Myl6b, Mylip, Myo19, Myo1g, Myo5b, Myo6, Myo9b, Mysm1, Mzt1, N4bp1, N4bp2, Naa10, Naa16, Naa20, Naa25, Naa30, Naa38, Naa50, Naa60, Nab1, Nabp1, Nacc1, Naf1, Nagk, Naglu,
Nags, Naip2, Nampt, Nans, Nap1l4, Napa, Napg, Nat8f1, Nat8f4, Naxe, Nbdy, Nbeal1, Nbeal2, Ncapd3, Ncapg, Ncapg2, Ncaph, Ncbp1, Nceh1, Ncf4, Nck1, Nck2, Nckap1, Nckap1l, Nckap5l,
Nckipsd, Ncoa2, Ncoa4, Ncoa5, Ncoa7, Ncs1, Ncstn, Ndc1, Ndfip1, Ndfip2, Ndor1, Ndrg1, Ndrg2, Ndrg3, Ndufa1, Ndufa10, Ndufa5, Ndufa8, Ndufa9, Ndufaf1, Ndufaf2, Ndufaf3, Ndufaf6, Ndufaf7, Ndufaf8,
Ndufb10, Ndufb11, Ndufb2, Ndufb3, Ndufb4, Ndufb5, Ndufb6, Ndufb8, Ndufb9, Ndufc1, Ndufs4, Ndufs6, Ndufs7, Ndufv1, Ndufv2, Ndufv3, Neat1, Necab3, Necap1, Nedd4, Nedd4l, Nek1, Nek4, Nek5, Nek7,
Nek9, Nelfe, Nemp2, Nenf, Neu1, Neu3, Neurl1b, Neurl3, Nfatc2, Nfatc2ip, Nrf1, Nfe2l1, Nfil3, Nfkb1, Nfkbia, Nfkbib, Nfkbie, Nfkbil1, Nfu1, Nfxl1, Nfya, Nhej1, Nherf1, Nhlrc2, Nhlrc3, Nhp2,
Nicn1, Nifk, Nin, Ninj1, Nip7, Nipal3, Nipal4, Nipbl, Nipsnap1, Nipsnap2, Nisch, Nit1, Nkain1, Nkain2, Nkapl, Nkiras2, Nktr, Nkx2-4, Nlk, Nmd3, Nme3, Nme4, Nme6, Nmrk1, Nnt,
Noazfp, Nob1, Noc4l, Nol10, Nol6, Nol8, Nop10, Nop14, Nop16, Nop58, Nop9, Nos1ap, Notch2, Noxo1, Npc1, Npff, Nphp1, Nphp3, Nphs1os, Nploc4, Npm3, Nprl3, Nptn, Npy, Nr1d1,
Nr4a2, Tec, Nras, Nrbp1, Nrdc, Nrip1, Nrm, Nrtn, Nsdhl, Nsf, Nsfl1c, Nsmce1, Nsrp1, Nsun2, Nsun6, Nt5c, Nt5m, Ntaq1, Ntf5, Nuak2, Nubp1, Nucb2, Nudcd2, Nudcd3, Nudt13,
Nudt14, Nudt18, Nudt3, Nudt4, Nudt5, Nudt6, Nudt8, Nudt9, Nufip1, Nufip2, Numb, Numbl, Nup153, Nup188, Nup214, Nup37, Nup43, Nup54, Nup58, Nup62, Nup85, Nup93, Nup98, Nupr1, Nupr2,
Nvl, Nxf1, Nxpe3, Nxpe4, Nxt2, Oaf, Oas1b, Oas3, Oaz2, Obi1, Ocel1, Odf2, Odf2l, Ogfrl1, Ogg1, Ogt, Oip5, Olfml2a, Opn3, Optn, Nrp, Id3, Orai1, Orc3, ORF61, Ormdl2,
Ormdl3, Osbpl11, Osbpl3, Osbpl7, Osbpl9, Oser1, Osgep, Osgepl1, Otoa, Otud3, Otud6b, Otud7b, Ovca2, Oxa1l, Oxld1, Oxnad1, Oxsr1, P2rx1, P2rx4, P2ry1, P3h1, P3h3, P4ha2, Pabir2, Pabpc4l,
Pabpn1, Pacc1, Pacrgl, Pacs2, Paf1, Paip2, Pak1ip1, Pak2, Pak6, Palb2, Pals2, Panx1, Papola, Paqr3, Paqr4, Paqr5, Paqr8, Paqr9, Pard6b, Pard6g, Parg, Parn, Parp1, Parp10, Parp11,
Parp2, Parp4, Parp6, Parvg, Patl1, Pawr, Paxbp1, Pbdc1, Pbk, Pbx3, Pbx4, Pbxip1, Pcbd2, Pcbp4, Pcca, Pcf11, Pcgf2, Pcgf3, Pcgf6, Pclaf, Pcnt, Pcnx4, Pcolce2, Pcsk7, Pcyox1l,
Pcyt1a, Pcyt2, Pdcd10, Pdcd2, Pdcd2l, Pdcd4, Pdcd6, Pdcl, Pdcl3, Pde12, Pde3b, Pde4a, Pde7a, Pdf, Pdgfrb, Pdha1, Pdhb, Pdia6, Pdk3, Pdp1, Pdp2, Pdpk1, Pdpr, Pdrg1, Pds5b,
Pdxdc1, Pdzd4, Peak1, Pecr, Peds1, Pef1, Peg13, Peli1, Peli3, Pelo, Per3, Perp, Pes1, Pet100, Pex11a, Pex11g, Pex14, Pex6, Pfdn1, Pfdn2, Pgap2, Pgap6, Pggt1b, Pgk1, Pgm3,
Pgpep1, Pgp, Pgrmc1, Pgrmc2, Phactr4, Phc1, Pheta1, Phf1, Phf12, Phf14, Phf19, Phf2, Phf20, Phf21a, Phf21b, Phf6, Phf7, Phf8, Phip, Phka1, Phka2, Phkb, Phlda2, Phlda3, Phlpp1, Phlpp2,
Phospho2, Phpt1, Phrf1, Pi4k2b, Pias1, Pias4, Picalm, Pierce2, Piezo1, Piga, Pigb, Pigbos1, Pigg, Pigk, Pign, Pigo, Pigs, Pigt, Pigw, Pigx, Pigyl, Pih1d2, Pik3c2a, Pik3c2b, Pik3cb,
Pik3cg, Pik3r4, Pimreg, Pin1, Pin4, Pink1, Pinx1, Pip4k2b, Pip4k2c, Pip5k1a, Pip5k1b, Pip5k1c, Pisd, Pitpnc1, Pitpnm1, Pitrm1, Pkd2l2, Pkdrej, Pklr, Pkmyt1, Pak1, Pkn2, Pknox1, Pkp2, Pla2g12a,
Pla2g15, Pla2g4a, Pla2g6, Plaat3, Plagl2, Platr4, Plau, Plcb1, Plcb3, Plcg1, Plcg2, Plcl2, Pld6, Plek2, Plekha3, Plekha6, Plekhb2, Plekhg2, Plekhh3, Plekhm1, Plekho2, Plgrkt, Plk1, Plk3, Plod1,
Plod3, Plp2, Plpp5, Plpp7, Plrg1, Pls3, Plscr3, Plvap, Plxna1, Plxna3, Plxnd1, Pmaip1, Pmm1, Pmm2, Pmpca, Pmvk, Pnma1, Pnn, Pnpla2, Pnpla8, Pnpt1, Poc1a, Poc5, Pofut1, Pofut2,
Pofut4, Poglut1, Pogz, Pola1, Pola2, Polb, Pold4, Poldip2, Poldip3, Pole2, Pole3, Polg2, Poll, Poln, Polq, Rpa2, Polr1f, Polr1has, Polr2d, Polr2e, Polr2f, Polr2k, Polr2m, Polr3a, Polr3b,
Polr3c, Polr3f, Polr3g, Polr3gl, Polr3h, Pom121, Pomgnt1, Pomt2, Pon3, Pop1, Pop7, Porcn, Pot1b, Pou2f2, Pou4f1, Ppa1, Ppara, Ppard, Pparg, Ppcdc, Ppcs, Ppdpf, Ppfia1, Ppfibp1, Ppifos,
Ppig, Ppil3, Ppm1a, Ppm1d, Ppm1e, Ppm1f, Ppm1m, Ppme1, Ppp1ca, Ppp1cc, Ppp1r12b, Ppp1r12c, Ppp1r13b, Ppp1r14a, Ppp1r15a, Ppp1r16a, Ppp1r1b, Ppp1r2, Ppp1r21, Ppp1r3f, Ppp1r7, Ppp1r8, Ppp2ca, Ppp2cb, Ppp2r1a,
Ppp2r2a, Ppp2r5b, Ppp3ca, Ppp3cc, Ppp4c, Ppp4r1l-ps, Ppp4r3a, Ppp4r3b, Ppp4r4, Ppp6r1, Ppt1, Pptc7, Pqbp1, Praf2, Pram1, Pramel12, Prcc, Prdm11, Prdm15, Prdm2, Prdm4, Prdm6, Prdx1, Prdx2, Prdx4,
Prdx6, Prelid1, Prelid2, Prelid3b, Prep, Mbp, Prickle2, Prim1, Prkaa1, Prkab1, Prkab2, Prkacb, Prkag1, Prkag2, Prkar2a, Prkar2b, Prkca, Prkci, Prkd2, Prkd3, Prkdc, Prkn, Prkx, Prmt2, Prmt2ip,
Prmt7, Prnp, Prokr1, Prorp, Prorsd1, Pros1, Proser1, Prpf3, Prpf39, Prpf40a, Prpf4b, Prps1, Prps1l3, Prpsap1, Prr13, Prr14, Prr14l, Prrc2a, Prrc2b, Prrt3, Prrt4, Prss41, Prune1, Prxl2a, Prxl2c,
Psenen, Psip1, Pskh1, Psma1, Psma2, Psma4, Psma5, Psma7, Psmb1, Psmb3, Psmb5, Psmb6, Psmb7, Psmb8, Psmc3ip, Psmc5, Psmc6, Psmd10, Psmd2, Psmd3, Psmd4, Psmd6, Psmd9, Psme1, Psme3,
Psmf1, Psmg1, Psmg2, Psmg4, Pspc1, Psrc1, Pstk, Ptbp2, Ptbp3, Ptcd1, Ptcd2, Ptdss2, Tep1, Ptges2, Ptges3, Pgf, Ptgr1, Ptgr2, Ptgr3, Ptk2b, Ptma, Ptms, Ptov1, Ptp4a1, Ptp4a2,
Ptpdc1, Ptpn13, Ptpn18, Ptpn2, Ptpn4, Ptpn7, Ptprcap, Ptprj, Ptpru, Ptprv, Pts, Pttg1, Pttg1ip, Pum1, Pura, Pus1, Pus7, Pwp2, Pwwp2a, Pwwp3b, Pxdn, Pxk, Pxmp2, Pxmp4, Pxn,
Pycr1, Pygb, Pyroxd2, Pyurf, Qars1, Qpctl, Qrfprl, Qrich1, Qsox1, Qtgal, R3hcc1l, R3hdm1, R3hdm4, Rab10, Rab10os, Rab11a, Rab11b, Rab11fip1, Rab12, Rab15, Rab18, Rab1b, Rab24, Rab26os, Rab27a,
Rab28, Rab29, Rab2a, Rab2b, Rab33b, Rab38, Rab3d, Rab3gap2, Rab3ip, Rab40c, Rab43, Rab5a, Rab5b, Rab6b, Rabepk, Rabgap1l, Rabgef1, Rabggta, Rabl2, Rabl6, Rac1, Rad17, Rad23a, Rad51ap1, Rad51c,
Rad54b, Rad54l2, Rad9a, Rad9b, Radx, Rai1, Ralb, Ralbp1, Ralgapa2, Ralgps2, Raly, Ramac, Ramp1, Ranbp3, Ranbp6, Rangap1, Rangrf, Rap1a, Rap2b, Rara, Rars1, Rars2, Rasa1, Rasa2, Rasa3,
Rasa4, Rasal2, Rasd1, Rasl10a, Rasl11a, Rasl11b, Rassf1, Rassf3, Rbak, Rbbp4, Rbbp5, Rbbp6, Rbfa, Rbis, Rbl1, Rbl2, Rbm10, Rbm12b2, Rbm15b, Rbm17, Rbm18, Rbm19, Rbm20, Rbm22, Rbm3,
Rbm34, Rbm39, Rbm4, Rbm42, Rbm43, Rbm48, Rbm4b, Rbm5, Rbm6, Rbm8a, Rbms1, Rbmx, Rbmx2, Rbmxl1, Rbsn, Rc3h2, Rcn1, Rcan1, Rcbtb1, Rce1, Rchy1, Rcl1, Rcn2, Rcor3, Rdh11, Pan2,
Rec114, Recql, Reep5, Rela, Relb, Rell1, Renbp, Reps2, Rer1, Retsat, Rev1, Rev3l, Rex1bd, Rexo2, Rflnb, Rfng, Rfx2, Rfx3, Rfx7, Rfxap, Rgcc, Rgl1, Rgp1, Rgs1, Rgs10,
Rgs19, Rgs2, Rhbdl3, Rhd, Rheb, Rhebl1, Rhob, Rhobtb2, Rhog, Rhoq, Ric1, Ric8b, Rilp, Rilpl1, Rilpl2, Rimklb, Rassf4, Ring1, Rint1, Riok1, Riok2, Riok3, Ripk2, Ripk3, Rlim,
Rmdn1, Rmdn3, Rmi1, Rmi2, Rmnd5b, Rmp24, Rmrp, Rnaseh2a, Rnaseh2b, Rnasel, Rnd1, Rnd2, Rnf111, Rnf113a1, Rnf121, Rnf126, Rnf13, Rnf130, Rnf138, Rnf139, Zfp36, Rnf145, Rnf149, Rnf151, Rnf17,
Rnf170, Rnf187, Rnf2, Rnf214, Rnf225, Rnf227, Rnf34, Rnf4, Rnf44, Rnf7, Rnf8, Rnh1, Rnmt, Rnps1, Rnu11, Rock1, Rp2, Rpa3, Rpain, Rpap1, Rpap2, Rpap3, Rpe, Rpf1, Rpl10,
Rpl12, Rpl13a, Rpl22, Rpl22l1, Rpl28, Rpl32, Rpl34, Rpl35, Rpl35a, Rpl36, Rpl39, Rpl4, Rpl7a, Rpl7l1, Rplp2, Rpp21, Rpp25l, Rpph1, Rprd1a, Rprd1b, Rps15a, Rps17, Rps19, Rps19bp1, Rps20,
Rps26, Rps27l, Rps5, Rps6, Rps6ka1, Rps6ka2, Rps6ka4, Rps6ka5, Rps6kb2, Rps6kc1, Rps6kl1, Rps9, Rpusd1, Rrm1, Rrm2b, Rrn3, Rrp36, Rrs1, Rsad1, Rsad2, Rsl24d1, Rspry1, Rsrc2, Rsrp1, Rsu1,
Rtca, Rtel1, Rtn3, Rtn4rl1, Rtraf, Rttn, Rubcn, Rufy1, Rundc1, Runx1, Runx1t1, Runx3, Rusc2, Rwdd2a, Rwdd2b, Rwdd4a, Ryk, Ryr1, S100a14, S1pr2, Sack1d, Sack1f, Sacm1l, Sae1, Safb2,
Sall1, Samd10, Samd14, Samsn1, Samtor, Sap30, Sapcd1, Sar1b, Sarnp, Sass6, Saysd1, Sbds, Sbk1, Sbno2, Scaf4, Scaf8, Scamp2, Scamp3, Scap, Scaper, Scarb2, Sccpdh, Scfd1, Scfd2, Sclt1,
Scn1b, Scpep1, Scrib, Scube3, Scyl1, Scyl3, Sdc1, Sdf2, Sdf4, Sdha, Sdhaf3, Sdhaf4, Sdhc, Sec11a, Sec13, Sec14l2, Sec22b, Sec22c, Sec23ip, Sec24a, Sec24b, Sec24c, Sec24d, Sec31a, Sec61a2,
Sec61b, Sec62, Secisbp2, Secisbp2l, Selenbp1, Selenof, Selenoh, Selenom, Selenon, Selplg, Sema4d, Sema4f, Sema6b, Senp1, Senp2, Senp3, Senp5, Senp7, Sephs1, Sephs2, Sepsecs, Septin11, Septin5, Septin6, Serbp1,
Serf1, Serf2, Sergef, Serp1, Serpinb1a, Sertad1, Sertad2, Sertad3, Sesn2, Sestd1, Setd1a, Setd3, Setd4, Setdb1, Wbp4, Sf3a3, Sap130, Sfr1, Sfrp4, Sft2d1, Sfxn2, Sfxn3, Sfxn4, Sgcb, Sgk3,
Sgms1os1, Sgo1, Sgpl1, Sgpp2, Sgta, Sh2b3, Sh3bgrl3, Sh3bp5, Sh3bp5l, Sh3glb2, Sh3rf1, Sh3yl1, Shank3, Sharpin, Shc1, Shcbp1, Shcbp1l, Shisa5, Shisa7, Shisal2a, Shld2, Shmt1, Shox2, Shpk, Shroom4,
Siae, Siah1b, Sidt2, Sigirr, Sik1, Sik2, Sike1, Sin3b, Sipa1, Sipa1l1, Sirt1, Sirt4, Sirt6, Sirt7, Siva1, Six1, Six5, Ska2, Skap2, Skic3, Skic8, Skil, Slain2, Slamf1, Slbp,
Slc10a3, Slc11a2, Slc12a2, Slc12a7, Slc12a9, Slc15a4, Slc16a1, Slc16a10, Slc16a11, Slc17a5, Slc18a1, Dda1, Slc19a2, Slc1a1, Slc22a15, Slc22a17, Slc22a23, Slc23a2, Slc25a12, Slc25a14, Slc25a17, Slc25a20, Slc25a21, Slc25a3, Slc25a35, Slc25a36,
Slc25a4, Slc25a43, Slc25a46, Slc25a5, Slc25a53, Slc26a2, Slc27a3, Slc27a4, Slc29a3, Slc2a10, Slc2a5, Slc2a6, Slc2a8, Slc30a1, Slc30a7, Slc33a1, Slc33a2, Slc35a2, Slc35a3, Slc35a4, Slc35d1, Slc35d2, Slc35e1, Slc35e3, Slc35f6,
Slc35g1, Slc35g2, Slc36a1, Slc36a4, Slc38a2, Slc38a6, Slc38a9, Slc39a13, Slc39a14, Slc39a6, Slc39a8, Slc39a9, Slc40a1, Slc41a1, Slc41a3, Slc45a3, Slc49a4, Slc4a11, Slc52a3, Slc5a1, Slc5a3, Slc60a2-ps2, Slc61a1, Slc66a3, Slc67a2,
Slc68a1, Slc68a2, Slc6a8, Slc71a2, Slc7a4, Slc7a5, Slc7a6os, Slc7a7, Slc7a8, Slc8b1, Slc9a1, Slc9a8, Slc9b2, Slco3a1, Slf1, Slfn8, Sltm, Slx1b, Smad4, Smad5, Smap1, Smarca2, Smarca4, Smarcal1, Smarcb1,
Smarcd1, Smarcd2, Smarce1, Smc1a, Smc2, Smc4, Smg6, Smg8, Smim11, Smim13, Smim14, Smim20, Smim30, Smkr1-ps, Smpd4, Smpdl3b, Sms, Smtnl2, Smug1, Smyd2, Smyd3, Snai1, Snap23, Snap47, Snapc1,
Snapc3, Snapc5, Snapin, Sncb, Snd1, Sned1, Snf8, Snhg10, Snhg15, Snhg3, Snhg4, Snhg6, Snhg7, Snhg8, Snn, Snora44, Snora69, Snora78, Snord104, Snord16a, Snord52, Snrk, Snrnp27, Snrnp35, Snrnp40,
Snrnp48, Snrnp70, Snrpb2, Snrpc, Snta1, Snupn, Snw1, Snx12, Snx13, Snx14, Snx15, Snx17, Snx18, Snx24, Snx29, Snx30, Snx32, Snx4, Snx6, Snx8, Snx9, Soat1, Soat2, Sobp, Socs1,
Socs6, Sod1, Sorbs1, Sord, Sos2, Sox12, Sp100, Sp140, Spa17, Spag1, Spag4, Spag5, Spag7, Spart, Spast, Spata1, Spata2, Spata33, Spata6, Spata7, Spats2l, Spc24, Spc25, Spcs1, Spcs2,
Spdya, Spdyaos, Specc1l, Spg21, Spice1, Spidr, Spin1, Spire2, Spmip4, Spn, Spon2, Spout1, Sppl2a, Sprtn, Spry4, Spryd3, Spryd4, Spsb1, Spsb2, Sptan1, Sptlc2, Spty2d1, Sqle, Sqor, Sqstm1,
Srek1ip1, Srf, Srfbp1, Srgap1, Srgap3, Srgn, Srp14, Srpk1, Srprb, Srsf11, Srsf2, Srsf7, Ss18l2, Ssh1, Ssh2, Ssh3, Ssr2, Ssr3, Ssr4, Ssu72, St3gal3, St6galnac3, St6galnac4, Stag1, Stam2,
Stambp, Stard10, Stard3, Stard3nl, Stard4, Stard5, Stard6, Stard7, Stard8, Stat1, Stat2, Stat6, Stau2, Stc2, Steap3, Steep1, Stim2, Stimate, Stk11ip, Stk26, Stk32c, Stk4, Stmp1, Stn1, STRA13,
Strada, Strip2, Strn3, Stt3a, Stt3b, Stx12, Stx1a, Stx4a, Stx6, Stx7, Stx8, Stxbp1, Stxbp2, Stxbp5, Styx, Sub1, Suclg1, Sufu, Sugp1, Sugp2, Sumf2, Sumo1, Sumo2, Sun2, Supt20,
Supt3, Supt5, Supt6, Surf1, Surf2, Surf4, Surf6, Susd6, Suv39h1, Suz12, Sv2a, Svbp, Svop, Swi5, Swsap1, Sycp3, Syde2, Syf2, Syncrip, Syne3, Syngr1, Synj1, Synrg, Syp, Sypl1,
Syt10, Syt14, Syt7, Syvn1, T2, Tab3, Tacc1, Tacc3, Taco1, Tada1, Tada2a, Tada2b, Taf1, Taf13, Taf15, Taf1b, Taf2, Taf3, Taf4b, Taf5, Taf6, Taf6l, Taf8, Taf9, Taok1,
Tap1, Tapbpl, Tapt1, Tarbp1, Tasl, Tbc1d10a, Tbc1d10b, Tbc1d13, Tbc1d16, Tbc1d20, Tbc1d22b, Tbc1d23, Tbc1d31, Tbc1d8, Tbc1d8b, Tbca, Tbcb, Tbce, Tbck, Tbl1xr1, Tbl2, Tbl3, Tbrg1, Tc2n, Tcaim,
Tceal9, Me1, Tcf19, Tcf25, Tcn2, Tcof1, Tcp1, Tcp11l2, Tcta, Tctn1, Tctn3, Tdp2, Tdrd3, Tdrd5, Tdrd9, Tecpr2, Tecr, Tef, Tektip1, Telo2, Polk, Tent5a, Tent5b, Terc, Terf2ip,
Tert, Tesk1, Tesk2, Tet2, Tex2, Tex22, Tex30, Tfap2e, Tfb1m, Tfb2m, Tfcp2, Tfcp2l1, Tfdp2, Tfe3, Tfpt, Tfr2, Tgfa, Tgfb3, Tgfbr1, Tgfbrap1, Tgm1, Tgm2, Tgoln1, Thada, Thap6,
Them4, Them6, Them7, Themis2, Thg1l, Thoc2, Thoc3, Thoc5, Thoc6, Thoc7, Thra, Thrap3, Thtpa, Thumpd1, Thy1, Tial1, Ticam2, Tigar, Tigd3, Tigit, Timcc, Timm17a, Timm17b, Timm22, Timm23,
Timm50, Timm8a1, Timm9, Timmdc1, Tinf2, Tlcd1, Tlcd5, Tle4, Tle6, Tlk2, Tlr2, Tm2d2, Tm9sf3, Tma16, Tma7, Tmbim4, Tmcc2, Tmco4, Tmco6, Tmed1, Tmed10, Tmed4, Tmed5, Tmed8, Tmem101,
Tmem106a, Tmem106c, Tmem11, Tmem116, Tmem120a, Tmem123, Tmem125, Tmem126b, Tmem128, Tmem131, Tmem134, Tmem140, Tmem158, Tmem161a, Tmem161b, Tmem169, Tmem177, Tmem18, Tmem183a, Tmem184b, Tmem186, Tmem192, Tmem203, Tmem209, Tmem214,
Tmem217, Tmem218, Tmem220, Tmem221, Tmem222, Tmem229b, Tmem230, Tmem234, Tmem240, Tmem243, Tmem245, Tmem253, Tmem33, Tmem35b, Tmem37, Tmem41b, Tmem50a, Tmem59, Tmem62, Tmem63a, Tmem65, Tmem79, Tmem80, Tmem86a, Tmem87b,
Tmem88, Tmem9, Tmem97, Tmem98, Tmem9b, Tmod4, Tmtc3, Tmub1, Tmub2, Tmx1, Tmx2, Tmx3, Tnf, Tnfaip8, Tnfaip8l1, Tnfrsf10b, Tnfrsf12a, Tnfrsf13c, Tnfrsf18, Tnfrsf1b, Tnfsf9, Tnik, Tnip2, Tnni3, Tnpo1,
Tnpo3, Tnrc6a, Tnrc6b, Tob1, Toe1, Tollip, Tom1, Tom1l2, Tomm22, Tomm34, Tomm40l, Tomm7, Tonsl, Top2b, Top3a, Top3b, Topbp1, Tor1aip1, Tor1b, Tox3, Tox4, Tpcn1, Tpcn2, Tpd52l2, Tpm1,
Tpp1, Tpp2, Tpr, Tprg1l, Tpt1, Tra2a, Trabd, Tradd, Traf2, Traf3, Traf3ip2os1, Traf3ip3, Traf4, Traf5, Trafd1, Trak2, Trap1, Trappc10, Trappc2b, Trappc3, Trappc4, Trdmt1, Treml6, Trerf1, Trib3,
Trim11, Trim16, Trim17, Trim26, Trim3, Trim32, Trim35, Trim44, Trim45, Trim56, Trim59, Triobp, Trip11, Trip12, Trip13, Trir, Trmt10a, Trmt10b, Trmt10c, Trmt1l, Trmt2b, Trmt5, Trnp1, Trp53, Trp53bp1,
Trp53cor1, Trp53i13, Trpc2, Trpm4, Trpv2, Trrap, Tsacc, Tsc22d2, Tsc22d4, Tsen2, Tsen34, Tsen54, Tsn, Tspan14, Tspan15, Tspan17, Tspan18, Tspan2, Tspan33, Tspo, Tspo2, Tspyl2, Tsr2, Tsr3, Tstd2,
Ttk, Ttc1, Ttc13, Ttc17, Ttc27, Ttc28, Ttc3, Ttc39b, Ttc5, Ttc7b, Ttf2, Ttl, Ttll1, Ttll13, Ttll3, Ttll4, Ttll5, Ttpa, Ttyh2, Ttyh3, Tuba1a, Tuba1b, Tuba4a, Tubb3, Tubd1,
Tube1, Tubg1, Tubgcp3, Tubgcp4, Tubgcp6, Tuft1, Tug1, Tulp3, Tulp4, Tusc2, Tut4, Tvp23b, Twf1, Twf2, Txlna, Txndc11, Txnip, Txnl1, Tyk2, Tyw3, Tyw5, U05342, U2af1l4, U2surp, Uaca,
Uap1l1, Uba6, Ubald2, Ubap1, Ubap2, Ubap2l, Ubash3a, Ubb, Ube2a, Ube2b, Ube2c, Ube2d-ps, Ube2d1, Ube2d2a, Ube2d3, Ube2e3, Ube2f, Ube2g1, Ube2g2, Ube2h, Ube2l6, Ube2o, Ube2q1, Ube2q2, Ube2s,
Ube2t, Ube2v2, Ube3c, Ube3d, Ube4a, Uba52, Ubiad1, Ubl4a, Ubl5, Ubn2, Ubp1, Ubqln2, Ubqln4, Ubr5, Ubr7, Ubtd2, Ubxn1, Ubxn2a, Ubxn6, Ubxn7, Uchl3, Uchl5, Uckl1, Ucp2, Ufc1,
Ufl1, Ugcg, Uggt1, Ugp2, Uhmk1, Uhrf2, Ulk1, Ulk3, Unc119, Unc13b, Unc45a, Unc50, Unc5cl, Unc93b1, Unk, Uqcc2, Uqcc5, Uqcc6, Uqcrb, Uqcrfs1, Usf1, Usf3, Uso1, Usp1, Usp10,
Usp11, Usp12, Usp14, Usp15, Usp19, Usp2, Usp21, Usp22, Usp3, Usp30, Usp46, Usp47, Usp48, Usp5, Usp6nl, Usp9x, Utp11, Utp14a, Utp18, Uvssa, Uxs1, Uxt, Vac14, Vamp1, Vamp2,
Vamp3, Vamp4, Vamp5, Vamp8, Vangl2, Vat1, Vav3, Vbp1, Vcf1, Vcf2, Vcl, Vcpip1, Vdac1, Vegfa, Vegfb, Vezf1, Vgll3, Vgll4, Vhl, Vkorc1, Vma21, Vma22, Vmn2r29, Vps11, Vps13b,
Vps13c, Vps16, Vps18, Vps26a, Vps26b, Vps28, Vps33a, Vps37a, Vps37b, Vps37c, Vps39, Vps45, Vps4a, Blm, Vps50, Vps51, Vps53, Vps54, Vps72, Vps9d1, Vrk1, Vrk3, Vsig10, Vsir, Vstm2l, Vta1,
Vti1b, Vtn, Vwa5b2, Vwa8, Wac, Wapl, Wars1, Wars2, Wasf2, Washc1, Wdfy1, Wdfy2, Wdfy3, Wdr18, Wdr20, Wdr25, Wdr44, Wdr45, Wdr46, Wdr47, Wdr48, Wdr5, Wdr55, Wdr59, Wdr6,
Wdr7, Wdr70, Wdr74, Wdr75, Wdr76, Wdr81, Wdr91, Wee1, Whamm, Wipf2, Wipi1, Wnk1, Wnt11, Wrnip1, Wsb1, Wtap, Xab2, Xaf1, Xkr6, Xlr3a, Xlr3c, Xpnpep3, Xpo1, Xpo4, Xpo5,
Xpo6, Xpr1, Xrcc1, Xrcc4, Xrcc5, Xrcc6, Xrn2, Yaf2, Yars1, Ybx3, Ydjc, Yif1a, Yif1b, Yipf6, Yju2, Yju2b, Ypel1, Ypel2, Ypel3, Ythdc2, Ythdf1, Ythdf2, Ywhab, Ywhaq, Zbed3,
Zbed4, Zbed5-ps, Zbtb11, Zbtb12, Zbtb25, Zbtb26, Zbtb3, Zbtb33, Zbtb39, Zbtb4, Zbtb40, Zbtb41, Zbtb42, Zbtb43, Zbtb44, Zbtb45, Zbtb7a, Zc2hc1a, Zc3h13, Zc3h14, Zc3h15, Zc3h18, Zc3h7a, Zc3h8, Zc3hav1l,
Zcchc10, Zcchc14, Zcchc3, Zdhhc1, Zdhhc17, Zdhhc18, Zdhhc2, Zdhhc24, Zdhhc6, Zdhhc7, Zdhhc9, Zeb1, Zeb2, Zfand1, Zfand2a, Zfand4, Zfand5, Zfhx2, Zfp1, Zfp1004, Zfp1008, Zfp101, Zfp110, Zfp119a, Zfp119b,
Zfp12, Zfp13, Zfp14, Zfp142, Zfp146, Zfp157, Zfp160, Zfp169, Zfp174, Zfp180, Zfp182, Zfp189, Zfp2, Zfp202, Zfp219, Zfp229, Zfp24, Zfp248, Pex1, Zfp275, Zfp276, Zfp277, Zfp280c, Zfp280d, Zfp281,
Zfp292, Zfp3, Zfp318, Zfp322a, Zfp326, Zfp329, Zfp346, Zfp354c, Zfp365, Zfp367, Zfp369, Zfp36l1, Zfp36l2, Zfp385a, Zfp386, Zfp389, Zfp39, Zfp395, Zfp40, Zfp410, Zfp426, Zfp445, Zfp449, Zfp451, Zfp456,
Zfp457, Zfp458, Zfp473, Zfp512, Zfp518a, Zfp523, Zfp53, Zfp560, Zfp563, Zfp58, Zfp580, Zfp59, Zfp593, Zfp593os, Zfp595, Zfp599, Zfp605, Zfp607a, Zfp609, Zfp62, Zfp623, Zfp628, Zfp639, Zfp644, Zfp647,
Zfp653, Zfp655, Zfp661, Zfp68, Zfp688, Zfp696, Zfp709, Zfp712, Zfp715, Zfp719, Zfp729a, Zfp738, Zfp747, Zfp747l1, Zfp748, Zfp759, Zfp760, Zfp764, Zfp770, Zfp771, Zfp78, Zfp780b, Zfp784, Zfp786, Zfp788,
Zfp808, Zfp809, Zfp81, Zfp830, Zfp84, Zfp846, Zfp865, Zfp869, Zfp87, Zfp871, Zfp873, Zfp874a, Zfp874b, Zfp882, Zfp91, Zfp932, Zfp933, Zfp934, Zfp935, Zfp939, Zfp94, Zfp940, Zfp945, Zfp948, Zfp949,
Zfp953, Zfp958, Zfp959, Zfp964, Zfp970, Zfp971, Zfp974, Zfp984, Zfp994, Zfta, Zfx, Zfyve1, Zfyve19, Zfyve21, Zfyve27, Zhx1, Zkscan3, Zkscan5, Zkscan6, Zkscan8, Zmat3, Zmym1, Zmym2, Zmym3, Zmym4,
Zmym5, Zng1, Znhit3, Znhit6, Znrd2, Znrf1, Znrf2, Znrf3, Zpbp, Zranb2, Sp2, Zscan20, Zscan21, Zscan22, Zscan26, Zswim3, Zswim4, Zswim6, Zswim8, Zup1, Zw10, Zwint, Zxdc, Zyg11a, Zyg11b,
Zyx

Gene set: POLR2A MEL cell line mm9
